regulation of aldosterone biosynthetic process
Canis lupus familiaris, Gene Ontology annotations

Any process that modulates the frequency, rate or extent of the chemical reactions and pathways resulting in the formation of aldosterone.

Identifier: GO:0032347
Parent terms: is a regulation of ketone biosynthetic process; is a regulation of aldosterone metabolic process; is a regulation of steroid hormone biosynthetic process; is a regulation of alcohol biosynthetic process
Regulates: regulates aldosterone biosynthetic process
Aspect: biological process
Evidence codes: IEA electronic annotation

Genes annotated directly (1):
- CLCN2 (chloride voltage-gated channel 2): involved in, IEA
